# BRWD1 (bromodomain and WD repeat domain containing 1)

Organism: Homo sapiens
Source: ChIP-Atlas target genes
Method: ChIP-seq peaks within 1 kb of the transcription start site, averaged over public experiments; at most 1,000 genes are listed

Genes ranked by mean peak score (4):
MTRNR2L8, MTRNR2L2, RGPD2, RGPD1
